increased circulating interleukin-17 level
Rattus norvegicus, Rat Genome Database, Mammalian Phenotype annotations

increase in the amount in the blood of a proinflammatory cytokine produced primarily by T-cells or their precursors

Identifier: MP:0008614
Synonyms: increased circulating IL-17 level; increased circulating IL17 level
Parent terms: is a abnormal circulating interleukin-17 level; is a increased circulating interleukin level

Genes whose perturbation gives this phenotype (2):
- Gja8 (gap junction protein, alpha 8): PMID:27871290
- Gla (galactosidase, alpha): PMID:34320241
